# replicative senescence

Organism: Gallus gallus
Source: Gene Ontology annotations
Aspect: biological process
Evidence codes: IEA electronic annotation

The process by which normal somatic cells reach an irreversible stage of cell cycle arrest following multiple rounds of replication; this end stage is associated with marked changes in gene expression and function. This is a natural barrier to unlimited proliferation of somatic cells, and is believed to be contolled by telomere shortening.

Genes annotated directly: involved in, IEA (4):
TERT, PLA2R1, ATM, ATR

Identifier: GO:0090399
Parent terms: is a cell cycle process
